Set: MP_ABNORMAL_PULMONARY_VASCULAR_RESISTANCE
Species: Mus musculus
Database: MSigDB 2026.2.Mm, Mammalian Phenotype Ontology
Description: deviation from the normal force opposing blood flow in the lung blood vessels
Exact source: MP:0003033

Members (5):
- Nos3 (nitric oxide synthase 3, endothelial cell)
- Bmpr2 (bone morphogenetic protein receptor type 2)
- Ptger4 (prostaglandin E receptor 4 (subtype EP4))
- Pla2g4a (phospholipase A2, group IVA (cytosolic, calcium-dependent))
- S100a1 (S100 calcium binding protein A1)
